Structure: AUAR
Species: Caenorhabditis elegans
Database: WormBase anatomy annotations
Description: Neuron, process runs with amphid processes but lacks cillialted ending
Identifier: WBbt:0003871
Parent terms: is a lateral ganglion right neuron; is a head neuron; is a AUA; is a embryonic cell

Genes expressed here (43):
- cam-1 (Tyrosine-protein kinase receptor cam-1): WBPaper00003851
- ceh-6 (Homeobox protein ceh-6): WBPaper00004617; WBPaper00060123 | enriched, WBPaper00061340
- che-1 (C2H2-type domain-containing protein;Transcription factor che-1): uncertain, WBPaper00005810
- che-7 (Innexin): WBPaper00034741 | enriched, WBPaper00061340
- csk-1 (Serine-threonine/tyrosine-protein kinase catalytic domain-containing protein;Tyrosine-protein kinase csk-1): WBPaper00005681
- cylc-2 (Lipoprotein): WBPaper00035424
- dkf-2 (Serine/threonine-protein kinase dkf-2): WBPaper00035080
- dop-1 (Dopamine receptor 1): enriched, WBPaper00061340 | uncertain, WBPaper00006389
- dop-6 (G-protein coupled receptors family 1 profile domain-containing protein): WBPaper00050525; WBPaper00060815
- eat-4 (Major facilitator superfamily (MFS) profile domain-containing protein;putative vesicular glutamate transporter eat-4): WBPaper00003349; WBPaper00044482; WBPaper00060815 | enriched, WBPaper00061340
- exc-7 (RRM domain-containing protein): WBPaper00058767
- flp-10 (FMRF-Like Peptide): WBPaper00024197
- flp-11 (SPLDEEDFAPESPLQ-amide): WBPaper00024197
- flp-8 (FMRF-Like Peptide): WBPaper00024197; WBPaper00050713; WBPaper00060815
- flr-4 (Serine/threonine-protein kinase flr-4): WBPaper00025117 | enriched, WBPaper00061340
- gcy-12 (Receptor-type guanylate cyclase gcy-12): WBPaper00048635
- glr-4 (GLutamate Receptor family (AMPA)): WBPaper00004567; WBPaper00060815
- gpa-18 (G Protein, Alpha subunit): WBPaper00060815
- ida-1 (Receptor-type tyrosine-protein phosphatase-like ida-1): WBPaper00004433 | enriched, WBPaper00061340
- lin-41 (Protein lin-41): WBPaper00061922
- mbr-1 (Mblk-1-related factor 1): WBPaper00060815 | enriched, WBPaper00061340
- mgl-3 (G-protein coupled receptors family 3 profile domain-containing protein): WBPaper00060815
- mps-4 (MinK-related peptide, potassium channel accessory subunit protein 4): WBPaper00025063
- nhr-67 (Nuclear hormone receptor family member nhr-67): WBPaper00035106
- nlp-3 (Neuropeptide-Like Protein): WBPaper00056096
- npr-1 (Neuropeptide receptor npr-1): WBPaper00005512; WBPaper00033058; WBPaper00050713
- npr-17 (putative G-protein coupled receptor C06G4.5): WBPaper00049667 | enriched, WBPaper00061340
- npr-5 (G-protein coupled receptors family 1 profile domain-containing protein): WBPaper00033064
- nssp-62 (Neuropeptide-Like Protein): WBPaper00035424 | enriched, WBPaper00061340
- pnc-1 (nicotinamidase): WBPaper00045161
- rig-1 (neuRonal IGCAM): WBPaper00033047
- rig-5 (Ig-like domain-containing protein): uncertain, WBPaper00033047
- rig-6 (Contactin rig-6): WBPaper00033047
- ser-2 (G-protein coupled receptors family 1 profile domain-containing protein;Tyramine receptor Ser-2): WBPaper00006180
- src-1 (Tyrosine protein-kinase src-1): WBPaper00005681
- sre-4 (Serpentine Receptor, class E (Epsilon)): WBPaper00035424; WBPaper00053510 | enriched, WBPaper00061340
- tax-6 (Serine/threonine-protein phosphatase 2B catalytic subunit): WBPaper00005148
- tyra-3 (G-protein coupled receptors family 1 profile domain-containing protein): WBPaper00038234
- ugt-50 (Putative UDP-glucuronosyltransferase ugt-50;UDP-glucuronosyltransferase;glucuronosyltransferase): WBPaper00024994
- unc-103 (Cyclic nucleotide-binding domain-containing protein;Potassium voltage-gated channel unc-103): WBPaper00027020 | enriched, WBPaper00061340
- unc-47 (Vesicular GABA transporter): uncertain, WBPaper00050266
- unc-9 (Innexin;Innexin unc-9): WBPaper00034741
- wrk-1 (Ig-like domain-containing protein): WBPaper00033047

Genes expressed here: WBPaper00060123 (15):
ceh-100, ceh-18, ceh-21, ceh-30, ceh-38, ceh-39, ceh-41, ceh-44, ceh-48, ceh-54, ceh-58, ceh-74, ceh-82, ceh-88, ceh-89

Genes expressed here: enriched, WBPaper00061340 (289):
acin-1, acr-12, acy-1, AH9.4, apt-9, arl-13, arl-3, arrd-17, asna-1, atgp-2, B0034.1, bbs-1, bbs-2, bbs-4, bbs-5, bbs-9, bkip-1, C03C10.5, C04A11.2, C08F1.8, C14A11.2, C15F1.2, C15H11.13, C17E4.1, C17E4.19,
C17E4.2, C35D10.12, C35E7.11, C37H5.13, C39D10.5, C42D4.18, C54H2.4, cah-1, cah-2, cah-4, cah-6, cal-8, calf-1, casy-1, ccdc-149, ceh-57, che-11, che-13, che-2, cka-2, cla-1, cmd-1, cnd-1, cpna-5, cpr-3,
cutl-15, dct-14, ddr-1, dmsr-4, drap-1, dyf-1, dyf-17, dyf-5, dyf-7, E02A10.3, eat-16, egl-13, egl-21, egl-46, eva-1, F08C6.5, F10E7.9, F13E9.11, F15E6.5, F15G9.1, F15G9.5, F18E9.1, F20A1.4, F21D5.9, F25E5.16,
F31E3.2, F36H1.11, F38G1.3, F40A3.1, F40F9.3, F42A9.6, F42A9.9, F42E8.1, F44E2.10, F44E5.5, F45C12.9, F47B10.8, F47D12.3, F48E3.9, F49H12.4, F52B10.3, F53A9.6, F54F12.2, F58G11.4, F58H1.7, F59B10.2, fbxa-137, fbxb-53, fbxb-77, fbxc-15,
fbxc-20, flp-16, flp-18, flp-21, flp-6, fmil-1, frpr-8, gcy-28, glb-13, glb-15, glb-17, glb-18, glb-2, glb-3, glb-6, glb-7, glc-4, glna-3, gnrr-2, gpc-2, gpr-158, grl-20, H35B03.1, his-35, hlh-17,
hlh-32, hmg-11, hsp-16.2, hsp-16.48, idpp-15, ift-20, ift-81, ifta-2, inpp-1, irld-27, irld-5, irld-7, jbts-14, jkk-1, jnk-1, K01A12.2, K07C11.10, K09F6.13, K11C4.2, K11H12.7, kcnl-2, kin-1, kvs-1, lact-1, lact-4,
lad-2, lgc-4, lin-5, lntl-1, M01D1.12, M01H9.4, M60.6, maco-1, madf-4, marc-5, mcu-1, mfsd-6, mfsd-8.4, mks-3, mks-5, mks-6, mksr-1, mksr-2, mlc-6, mob-3, mpz-1, nhr-158, nhr-40, nlp-11, nphp-1,
npr-19, npr-2, npr-23, npr-25, npr-34, nrsn-1, nrx-1, nssp-29, nssp-37, nssp-38, nssp-42, nssp-51, nssp-60, nssp-66, nssp-73, nssp-78, nssp-79, oig-1, olrn-1, osm-1, osm-12, osm-5, osm-6, pcdr-1, pdfr-1,
pgal-1, pghm-1, pqn-18, R02E12.5, R04E5.7, R05G6.1, R05G6.10, R07A4.2, R07E5.17, rab-19, rab-28, rab-3, rbf-1, rep-1, ric-19, rig-3, rimb-1, rpi-2, rsbp-1, sad-1, sbt-1, scd-2, shk-1, slo-1, smvt-1,
sng-1, snt-1, snt-3, snt-4, srg-31, srh-100, srh-28, srh-99, srv-24, srw-113, ssr-2, sto-5, sulp-1, svh-5, syd-1, sym-3, T02G5.3, T04D3.5, T10B5.4, taf-11.1, tag-180, talp-3, tax-4, tbc-18, tbc-7,
tcab-1, tctn-1, tmem-107, tmem-231, toca-1, tpra-1, trx-1, twk-16, tyra-2, ubc-17, ubh-2, unc-104, unc-41, unc-79, unc-83, W05H12.1, W06D11.3, Y106G6G.2, Y106G6G.4, Y17D7B.10, Y25C1A.2, Y45G5AM.6, Y46D2A.1, Y47D9A.3, Y48G10A.6,
Y54E10BL.3, Y54G2A.10, Y54G2A.26, Y57G11C.22, Y67A10A.7, Y73F8A.5, ZC443.4, zig-8, zip-8, ZK287.1, ZK353.10, ZK418.10, ZK54.3, ZK867.2
